CLK1 (CDC like kinase 1)
Homo sapiens, KEA3, prePPI library

Content: binding partners predicted by PrePPI

Interacting proteins (503):
RAD23B EIF2S1 MAP3K3 STK3 SUMO2 MYO3B PPP1CA HIPK3 KALRN PINK1 FES TNKS2 GABPB1 CENPC MAP3K12 MKRN2 KPNA1 PRMT5 HSPA4 RIPK1 BCLAF1 PRKCZ CDCP1 MMS19 DYRK4
MAPK8 SRPK1 SMG1 MAP3K2 MAP3K4 ITGB3 SYMPK ULK1 LRRK2 STK25 SLK PPP2R2A HNMT HSPBP1 STK11 TBK1 CAV1 PKN1 KATNA1 PLAAT5 PRDX5 MAPK12 MARK3 PTPN22 CCNT1
PATZ1 CSNK1A1 MTBP STK17A TBCK SRRM1 PDGFRB ERBB2 CDK5 HADH CAMKK2 MAP2 ATP1B1 GSK3B PIK3R4 SGK1 SBK1 EPHB2 HSP90AB1 TRA2A CNKSR3 HDAC1 TLK2 CUL2 HSPH1
MAP2K2 ANKFY1 PPP1R12A BRAF SRSF7 CDK7 VRK1 SLFN5 STK24 KRTAP10-7 PKN2 ZMYND10 PLXDC2 H2BC12 RPS6KA2 NAA16 CHEK2 SLC75A1 KLC1 DYRK3 ATM GALNT1 IGF1R RLF MAP3K5
MAPK6 ANKRD36B NUP153 TNIP2 CSNK1G1 PPHLN1 JAK1 JAK2 ZC3H13 PRKACB DOCK7 TAOK3 ITGA5 CDK5R1 SAFB PRKAG2 HSP90AA1 SIRT1 DENND4A ZAP70 SRSF3 PRKAA1 RAB6A ISG15 MPHOSPH8
CCNB1 TMPO SERPINI2 ATP2C1 CLK4 MAP3K14 CDK2 INSR PIAS4 THY1 ULK2 ADNP PDGFRA PAK3 CSNK1D TAF1 GTF2B PDPK1 TCP1 DOCK9 GRK5 CEP95 CCNA1 LMTK3 CDK17
ZC3H18 PTK2B REV1 PAK2 KIF23 ANKRD10 NBN EP300 RBBP6 CTNNB1 AKT3 MAP3K10 ERBB4 FAT1 HSPD1 SSBP3 PRKACG STK4 ANKMY2 ACVR1B NEK2 ENTREP2 EIF2AK3 STAT5A MAP3K21
CREB1 OXSR1 MAPK10 SPTBN4 MAPK11 NFKBIZ MAP3K13 TMPRSS2 BMX HTATSF1 DYRK1B ATP5F1A IL6ST GRB2 PHF3 TRIM28 MICU3 MRE11 BTK NUCLEOLIN TLN2 PRP4K CD81 CDK12 AURKC
ELP6 LATS1 BMPR1A LMTK2 PRKCA PPP2CA MAP2K1 LYN RPS6KA3 YWHAG ABI1 ANKRD26 PPFIBP2 CTNND2 TGFBR1 UBXN2B PSEN2 PIM1 ANKRD13C CSNK2A3 CLK3 AKT2 CLK1 KRT8 AURKB
CCNL2 KHDRBS1 KPNA5 CUL3 LMTK1 YTHDC1 ITGB2 PRPF38A AKAP5 FLT1 CYP46A1 HIVEP1 ABL1 BAG3 MAP4K3 BCL2 NF1 CREBBP RAPH1 ATP4A FER ABL2 GRK1 SHROOM1 YWHAZ
MEX3B MAPK8IP3 FEM1C STK38L TP53RK FHIP2B CWC27 MAP2K6 JAK3 NPM1 KIF14 CFAP20DC UBL5 PTPN1 SUMO1 TAOK1 CSNK2A1 COCH MBP CAD CFAP251 CELSR3 CCND1 HNRNPA3 FYN
EIF2AK2 ANKRD37 PRKCE MAPK3 SRRM2 PPIG SAMD9L NCOR1 HNRNPA2B1 ANKK1 ACVR1 CDH23 FBF1 CDK16 EGFR TRAF6 PRKACA ERN1 PPP1CB NTRK3 STAT1 CDC37 STK31 MTOR CHEK1
PRKCD CCND3 MAP4K5 MORC3 PPP2R2C PLK1 MAP3K1 ASXL3 RBM5 TJP2 CSK MAK SPEN PWP1 PLS3 MAPKAPK5 PHKG2 ARHGEF12 PAK4 ABCA13 AXIN1 INPP5K VRK2 SF3B1 DHX15
SRSF1 MAPK7 RBM15 UHMK1 APP CDK3 PTK2 CDK19 YWHAE CHUK CRNKL1 RPS4Y1 HECTD1 MAP3K8 RASL12 RPUSD3 MAP3K7 ARPC4 CD44 RAF1 PRKDC RPS6KB1 TRIB3 NEK7 DNAJA1
IRAK1 CCNT2 CLK2 RAD21L1 KSR1 CCNL1 ERFE MAP7 PIP4K2B NKTR EZR SFMBT2 ENO1 MYO3A PRPF4 PRKCH PDE9A PKN3 HNRNPA1 PRKAA2 LIMK1 PPP2R1A SRC STIP1 MYOM1
ATP10A GALNT2 TYK2 CDKL5 DYRK1A SCYL2 MAP3K11 MAPK9 CAMK2B ANKRD12 CSNK1E SVOP PRKCB CDK13 ZNF148 SRPK2 SREK1 CDK20 ECE1 DPYD RPL5 CKAP5 PPP2R2D ACAP2 SCARA3
TNK2 STK17B LUC7L3 SRSF5 CLASRP THRAP3 CSNK1G2 IKBKB TEX11 DNAJA2 PNISR C1orf94 IMPDH2 CDK9 ICE1 MADD PHLDB2 GRK2 PAK1 CCNG2 TNK1 DNAJC24 CSNK2A2 YWHAB UNC13B
IRAK3 SRPK3 PFDN4 CUL4B PKD1L1 DBR1 TGFBR2 CDK8 JUN IP6K1 ALK SYK SOCS1 GALNT3 RBM39 P4HA2 MAP3K20 MAP2K7 HIPK1 PRKCI TRA2B ACOX2 MAPK15 GEMIN5 RET
TNIK USP47 CCNG1 DSC2 YES1 NLK BMPR2 KIT ILK WASHC2A HACE1 ACVR1C PAK5 SLC35D3 ROCK1 TRPM7 ITK VWA7 TGFB1 CENPE MTCL1 SMAD7 AKT1 PPP4R3A ATP5F1B
LMNA GRM6 MLXIPL YWHAH RAD50 HNRNPA0 RBMX TRRAP LINS1 CSNK1G3 SRSF6 MAP4K1 PRKCQ ASL DAPK1 DNAJC13 TNKS CDK4 NCK1 AURKA DYRK2 GSDMB MAPK14 GOLM1 GSK3A
MSN YWHAQ MAPK1
